Organism: Homo sapiens
Source: Harmonizome dataset Reactome Pathways 2024
Set type: pathway
Association: protein-pathway associations from curated pathways
Measurement: association by literature curation

Genes (139):
- ACTB (actin beta)
- ACTG1 (actin gamma 1)
- AHCTF1 (AT-hook containing transcription factor 1)
- AURKB (aurora kinase B)
- B9D2 (B9 domain containing 2)
- BIRC5 (baculoviral IAP repeat containing 5)
- BUB1 (BUB1 mitotic checkpoint serine/threonine kinase)
- BUB1B (BUB1 mitotic checkpoint serine/threonine kinase B)
- BUB3 (BUB3 mitotic checkpoint protein)
- CDC20 (cell division cycle 20)
- CDC42 (cell division cycle 42)
- CDCA8 (cell division cycle associated 8)
- CENPA (centromere protein A)
- CENPC (centromere protein C)
- CENPE (centromere protein E)
- CENPF (centromere protein F)
- CENPH (centromere protein H)
- CENPI (centromere protein I)
- CENPK (centromere protein K)
- CENPL (centromere protein L)
- CENPM (centromere protein M)
- CENPN (centromere protein N)
- CENPO (centromere protein O)
- CENPP (centromere protein P)
- CENPQ (centromere protein Q)
- CENPS-CORT (CENPS-CORT readthrough)
- CENPT (centromere protein T)
- CENPU (centromere protein U)
- CKAP5 (cytoskeleton associated protein 5)
- CLASP1 (cytoplasmic linker associated protein 1)
- CLASP2 (cytoplasmic linker associated protein 2)
- CLIP1 (CAP-Gly domain containing linker protein 1)
- DAAM1 (dishevelled associated activator of morphogenesis 1)
- DIAPH1 (diaphanous related formin 1)
- DIAPH2 (diaphanous related formin 2)
- DIAPH3 (diaphanous related formin 3)
- DSN1 (DSN1 component of MIS12 kinetochore complex)
- DVL1 (dishevelled segment polarity protein 1)
- DVL2 (dishevelled segment polarity protein 2)
- DVL3 (dishevelled segment polarity protein 3)
- DYNC1H1 (dynein cytoplasmic 1 heavy chain 1)
- DYNC1I1 (dynein cytoplasmic 1 intermediate chain 1)
- DYNC1I2 (dynein cytoplasmic 1 intermediate chain 2)
- DYNC1LI1 (dynein cytoplasmic 1 light intermediate chain 1)
- DYNC1LI2 (dynein cytoplasmic 1 light intermediate chain 2)
- DYNLL1 (dynein light chain LC8-type 1)
- DYNLL2 (dynein light chain LC8-type 2)
- ERCC6L (ERCC excision repair 6 like DNA helicase)
- EVL (Enah/Vasp-like)
- FMNL1 (formin like 1)
- FMNL2 (formin like 2)
- FMNL3 (formin like 3)
- INCENP (inner centromere protein)
- ITGB1 (integrin subunit beta 1)
- ITGB3BP (integrin subunit beta 3 binding protein)
- KIF18A (kinesin family member 18A)
- KIF2A (kinesin family member 2A)
- KIF2B (kinesin family member 2B)
- KIF2C (kinesin family member 2C)
- KNL1 (kinetochore scaffold 1)
- KNTC1 (kinetochore associated 1)
- MAD1L1 (mitotic arrest deficient 1 like 1)
- MAD2L1 (mitotic arrest deficient 2 like 1)
- MAPRE1 (microtubule associated protein RP/EB family member 1)
- MIS12 (MIS12 kinetochore complex component)
- MRTFA (myocardin related transcription factor A)
- NDC80 (NDC80 kinetochore complex component)
- NDE1 (nudE neurodevelopment protein 1)
- NDEL1 (nudE neurodevelopment protein 1 like 1)
- NSL1 (NSL1 component of MIS12 kinetochore complex)
- NUDC (nuclear distribution C, dynein complex regulator)
- NUF2 (NUF2 component of NDC80 kinetochore complex)
- NUP107 (nucleoporin 107)
- NUP133 (nucleoporin 133)
- NUP160 (nucleoporin 160)
- NUP37 (nucleoporin 37)
- NUP43 (nucleoporin 43)
- NUP85 (nucleoporin 85)
- NUP98 (nucleoporin 98 and 96 precursor)
- PAFAH1B1 (platelet activating factor acetylhydrolase 1b regulatory subunit 1)
- PFN1 (profilin 1)
- PFN2 (profilin 2)
- PLK1 (polo like kinase 1)
- PMF1 (polyamine modulated factor 1)
- PPP1CC (protein phosphatase 1 catalytic subunit gamma)
- PPP2CA (protein phosphatase 2 catalytic subunit alpha)
- PPP2CB (protein phosphatase 2 catalytic subunit beta)
- PPP2R1A (protein phosphatase 2 scaffold subunit Aalpha)
- PPP2R1B (protein phosphatase 2 scaffold subunit Abeta)
- PPP2R5A (protein phosphatase 2 regulatory subunit B'alpha)
- PPP2R5B (protein phosphatase 2 regulatory subunit B'beta)
- PPP2R5C (protein phosphatase 2 regulatory subunit B'gamma)
- PPP2R5D (protein phosphatase 2 regulatory subunit B'delta)
- PPP2R5E (protein phosphatase 2 regulatory subunit B'epsilon)
- RAC1 (Rac family small GTPase 1)
- RANBP2 (RAN binding protein 2)
- RANGAP1 (Ran GTPase activating protein 1)
- RCC2 (regulator of chromosome condensation 2)
- RHOA (ras homolog family member A)
- RHOB (ras homolog family member B)
- RHOC (ras homolog family member C)
- RHOD (ras homolog family member D)
- RPS27 (ribosomal protein S27)
- SCAI (suppressor of cancer cell invasion)
- SEC13 (SEC13 homolog, nuclear pore and COPII component)
- SEH1L (SEH1 like nucleoporin)
- SGO1 (shugoshin 1)
- SGO2 (shugoshin 2)
- SKA1 (spindle and kinetochore associated complex subunit 1)
- SKA2 (spindle and kinetochore associated complex subunit 2)
- SPC24 (SPC24 component of NDC80 kinetochore complex)
- SPC25 (SPC25 component of NDC80 kinetochore complex)
- SPDL1 (spindle apparatus coiled-coil protein 1)
- SRC (SRC proto-oncogene, non-receptor tyrosine kinase)
- SRF (serum response factor)
- SRGAP2 (SLIT-ROBO Rho GTPase activating protein 2)
- TAOK1 (TAO kinase 1)
- TUBA1A (tubulin alpha 1a)
- TUBA1B (tubulin alpha 1b)
- TUBA1C (tubulin alpha 1c)
- TUBA3C (tubulin alpha 3c)
- TUBA3E (tubulin alpha 3e)
- TUBA4A (tubulin alpha 4a)
- TUBA4B (tubulin alpha 4b)
- TUBA8 (tubulin alpha 8)
- TUBAL3 (tubulin alpha like 3)
- TUBB1 (tubulin beta 1 class VI)
- TUBB2A (tubulin beta 2A class IIa)
- TUBB2B (tubulin beta 2B class IIb)
- TUBB3 (tubulin beta 3 class III)
- TUBB4A (tubulin beta 4A class IVa)
- TUBB4B (tubulin beta 4B class IVb)
- TUBB6 (tubulin beta 6 class V)
- TUBB8 (tubulin beta 8 class VIII)
- TUBB8B (tubulin beta 8B)
- XPO1 (exportin 1)
- ZW10 (zw10 kinetochore protein)
- ZWILCH (zwilch kinetochore protein)
- ZWINT (ZW10 interacting kinetochore protein)

Gene set: RHO GTPases Activate Formins
Link: https://reactome.org/PathwayBrowser/#/R-HSA-5663220
